Organism: Homo sapiens
Source: miEAA, miRTarBase mature

microRNAs (44):
hsa-miR-137-3p, hsa-miR-429, hsa-miR-340-3p, hsa-miR-25-3p, hsa-let-7a-5p, hsa-miR-193b-3p, hsa-miR-26b-5p, hsa-miR-92b-3p, hsa-miR-124-3p, hsa-miR-200b-3p, hsa-miR-200a-3p, hsa-miR-3150b-3p, hsa-let-7e-5p, hsa-miR-144-3p, hsa-miR-27a-3p, hsa-miR-6865-3p, hsa-miR-4784, hsa-miR-125a-3p, hsa-let-7c-5p, hsa-miR-1236-3p, hsa-miR-93-5p, hsa-miR-498-5p, hsa-miR-214-3p, hsa-miR-30d-5p, hsa-miR-101-3p,
hsa-miR-320c, hsa-miR-138-5p, hsa-miR-1260a, hsa-miR-185-5p, hsa-miR-126-3p, hsa-miR-150-5p, hsa-miR-199a-5p, hsa-miR-708-5p, hsa-miR-3679-3p, hsa-miR-1224-3p, hsa-miR-484, hsa-miR-98-5p, hsa-miR-320a-3p, hsa-miR-101-5p, hsa-miR-532-3p, hsa-miR-26a-5p, hsa-miR-1260b, hsa-miR-217-5p, hsa-let-7b-5p

microRNA set: EZH2
